# cadmium sulfate

Organism: Homo sapiens
Source: Harmonizome dataset CTD Gene-Chemical Interactions
Set type: chemical
Association: gene-chemical associations by manual literature curation
Measurement: association by literature curation

A cadmium salt that has formula CdO4S. (Chemical Entities of Biological Interest Ontology, CHEBI_50292)

Genes (20):
- AR (androgen receptor)
- ATF2 (activating transcription factor 2)
- CASP3 (caspase 3)
- CASP7 (caspase 7)
- CREB1 (cAMP responsive element binding protein 1)
- CXCL1 (C-X-C motif chemokine ligand 1)
- CXCL2 (C-X-C motif chemokine ligand 2)
- CXCL8 (C-X-C motif chemokine ligand 8)
- HMOX1 (heme oxygenase 1)
- HSF1 (heat shock transcription factor 1)
- IL6 (interleukin 6)
- JUN (Jun proto-oncogene, AP-1 transcription factor subunit)
- MAPK1 (mitogen-activated protein kinase 1)
- MAPK3 (mitogen-activated protein kinase 3)
- MAPK8 (mitogen-activated protein kinase 8)
- MAPK9 (mitogen-activated protein kinase 9)
- PARP1 (poly(ADP-ribose) polymerase 1)
- PAX3 (paired box 3)
- PTGS2 (prostaglandin-endoperoxide synthase 2)
- TNF (tumor necrosis factor)

Link: http://ctdbase.org/detail.go?type=chem&acc=C037123
